Disease: bacterial vaginosis
Species: Mus musculus
Database: Alliance of Genome Resources disease annotations
Description: A vaginitis that is characterized by a grayish vaginal discharge usually of foul odor and the presence of Gardnerella vaginalis.
Identifier: DOID:3385
Synonyms: Bacterial Vaginitides; Bacterial Vaginitis; Bacterial Vaginoses; Nonspecific Vaginitis
Parent terms: is a bacterial infectious disease; is a vaginitis
Evidence codes: IEA electronic annotation

Associated genes (1):
- Mbl2 (mannose-binding lectin (protein C) 2): implicated via orthology, IEA based on MBL2 (Hsa)
